Organism: Mus musculus
Source: Mouse Genome Informatics, Mammalian Phenotype annotations of single-gene genotypes

Genes whose perturbation gives this phenotype (2):
- Kcnma1 (potassium large conductance calcium-activated channel, subfamily M, alpha member 1): Kcnma1<tm1Ruth>/Kcnma1<tm1Ruth> PMID:16763026
- Clrn1 (clarin 1): Clrn1<tm1.2Ugpa>/Clrn1<tm1.2Ugpa> PMID:29985171

Phenotype: abnormal cochlear nerve fiber response
anomaly in the electrophysiological recordings from a single or several auditory nerve fiber(s)
Identifier: MP:0006324
Synonyms: abnormal auditory nerve fiber response; abnormal auditory nerve fibre response; abnormal cochlear nerve fibre response
Parent terms: is a abnormal nerve fiber response; is a abnormal hearing electrophysiology
